Organism: Homo sapiens
Source: MSigDB 2026.2.Hs, GO biological process

Members (30):
- ARHGAP35 (Rho GTPase activating protein 35)
- BBS4 (Bardet-Biedl syndrome 4)
- CCDC88A (coiled-coil and HOOK domain protein 88A)
- CCP110 (centriolar coiled-coil protein 110)
- CEP120 (centrosomal protein 120)
- CEP135 (centrosomal protein 135)
- CROCC (ciliary rootlet coiled-coil, rootletin)
- CUL3 (cullin 3)
- ENTR1 (endosome associated trafficking regulator 1)
- FUZ (fuzzy planar cell polarity protein)
- GSK3B (glycogen synthase kinase 3 beta)
- HAP1 (huntingtin associated protein 1)
- HTT (huntingtin)
- IFT20 (intraflagellar transport 20)
- IFT88 (intraflagellar transport 88)
- KCTD10 (potassium channel tetramerization domain containing 10)
- KCTD17 (potassium channel tetramerization domain containing 17)
- MARK4 (microtubule affinity regulating kinase 4)
- MNS1 (meiosis specific nuclear structural 1)
- PPP1R35 (protein phosphatase 1 regulatory subunit 35)
- RAB11FIP3 (RAB11 family interacting protein 3)
- RABL3 (RAB, member of RAS oncogene family like 3)
- RBX1 (ring-box 1)
- SAXO1 (stabilizer of axonemal microtubules 1)
- SEPTIN7 (septin 7)
- SEPTIN9 (septin 9)
- TAPT1 (transmembrane anterior posterior transformation 1)
- TMEM216 (transmembrane protein 216)
- WRAP73 (WD repeat containing, antisense to TP73)
- ZMYND10 (zinc finger MYND-type containing 10)

Gene list: GOBP_POSITIVE_REGULATION_OF_CILIUM_ASSEMBLY
positive regulation of cilium assembly
Exact source: GO:0045724
